nuclear export: decreased
Saccharomyces cerevisiae S288C, Saccharomyces Genome Database phenotype annotations

Export of proteins or RNAs from the nucleus.

Child terms with annotated genes: nuclear export: decreased (leptomycin B) (1)

Genes whose perturbation gives this phenotype (55):
- AFG2 (AAA family ATPase AFG2): repressible, classical genetics, large ribosomal subunits accumulate in the nucleus PMID:19806183
- APQ12 (Apq12p): null, classical genetics, accumulates poly(A)+ mRNA in the nucleus PMID:15273328; null, classical genetics, permissive temperature (30°C), export of poly(A)+ mRNA from nucleus is defective PMID:20016074
- ARX1 (putative hydrolase): null, classical genetics, modest nuclear retention of the 60S ribosomal subunit PMID:16648468
- BCP1 (protein-transporting protein BCP1): conditional, classical genetics, elevated temperature (37°C) PMID:12912920; repressible, classical genetics, large ribosomal subunits accumulate in the nucleus PMID:19806183
- BFR2 (rRNA-processing protein BFR2): repressible, classical genetics, small ribosomal subunits accumulate in the nucleus PMID:19806183
- BRL1 (Brl1p): conditional, classical genetics, elevated temperature (37°C), poly(A+) mRNA export defect; dT50 probe stains the nuclear rim PMID:15882446; conditional, classical genetics, elevated temperature (37°C), reporter with SV40-NLS/PKI-NES fused to GFP2 accumulates in the nucleus PMID:15882446; conditional, classical genetics, elevated temperature (37°C), accumulates poly(A)+ mRNA in the nucleus at 37 deg C, but not at 23 deg C or 16 deg C PMID:26432634; 1 more
- BRR6 (Brr6p): conditional, classical genetics, permissive temperature (30°C), moderate poly(A)+ mRNA export defect PMID:20016074
- BUD22 (Bud22p): null, classical genetics, small ribosomal subunits accumulate in the nucleus PMID:19806183
- BUD23 (18S rRNA (guanine1575-N7)-methyltransferase): null, classical genetics, small ribosomal subunits accumulate in the nucleus PMID:19806183
- CRM1 (exportin CRM1): conditional, classical genetics, elevated temperature (37°C) PMID:11352936; conditional, classical genetics, elevated temperature (37°C), nuclear accumulation of Nis1p PMID:30341817
- ENP2 (ribosome biosynthesis protein ENP2): repressible, classical genetics, small ribosomal subunits accumulate in the nucleus PMID:19806183
- ESA1 (NuA4 histone acetyltransferase complex catalytic subunit ESA1): conditional, classical genetics, elevated temperature (37°C), nuclear accumulation of poly(A)+ mRNA in up to 20% of cells and rises to 30% in the esa1-ts gcn5-Δ d PMID:35735140
- FCF1 (rRNA-processing protein FCF1): repressible, classical genetics, small ribosomal subunits accumulate in the nucleus PMID:19806183
- HOS3 (histone deacetylase): misexpression, classical genetics, overexpression of constitutively mistargeted Hos3p results in nuclear accumulation of poly(A)+ mRNA  PMID:35735140
- IPI1 (Ipi1p): conditional, classical genetics, elevated temperature (37°C), accumulation of Rpl25p in the nucleus, indicative of a defective in nuclear export of 60S ribosomal  PMID:15528184
- IPI3 (chromatin-binding/pre-rRNA-processing protein IPI3): conditional, classical genetics, elevated temperature (37°C), accumulation of Rpl25p in the nucleus, indicative of a defective in nuclear export of 60S ribosomal  PMID:15528184
- LSM6 (U4/U6-U5 snRNP complex subunit LSM6): null, classical genetics, reduced temperature (20°C), large ribosomal subunits accumulate in the nucleus PMID:19806183
- LSM7 (Sm-like protein LSM7): null, classical genetics, reduced temperature (20°C), large ribosomal subunits accumulate in the nucleus PMID:19806183
- MEX67 (Mex67p): conditional, classical genetics, elevated temperature (37°C) PMID:11352936
- MSN5 (karyopherin MSN5): null, classical genetics, Yrr1p aggregates in then nucleus in the absence of karyopherin Msn5p PMID:36899374
- NAB2 (mRNA-binding protein NAB2): conditional, classical genetics, elevated temperature (37°C), poly(A)+ RNA is retained in the nucleus PMID:21680710
- NMD3 (ribosome-binding protein NMD3): overexpression, classical genetics, prevents nuclear export of the 60S ribosomal subunit based on L25 (Rpl25p) nuclear localization in t PMID:11086007; conditional, classical genetics, elevated temperature (37°C), Rpl25p, a 60S ribosomal subunit accumulates in the nucleus PMID:11313466; reduction of function, classical genetics PMID:18077551
- NOP9 (RNA-binding RNA processing protein NOP9): repressible, classical genetics, small ribosomal subunits accumulate in the nucleus PMID:19806183
- NPL4 (nuclear protein localization protein 4): conditional, classical genetics, elevated temperature (37°C), poly(A)+ mRNA accumulates at the nuclear periphery within 30 min of the shift in ~76% of cells sugge PMID:8930904
- NSP1 (FG-nucleoporin NSP1): conditional, classical genetics, elevated temperature (37°C) PMID:11352936; conditional, classical genetics, elevated temperature (37°C), time-dependent nuclear accumulation of GFP-Yrb1p in a subset of cells PMID:11352936; conditional, classical genetics, semi-permissive temperature (30°C) PMID:11352936; 1 more
- NUP1 (FG-nucleoporin NUP1): null, classical genetics, elevated temperature (37°C), poly(A)+ RNA is retained in nucleus PMID:16118201
- NUP145 (nucleocytoplasmic transporter NUP145): repressible, classical genetics PMID:8044840
- NUP159 (FG-nucleoporin NUP159): conditional, classical genetics, semi-permissive temperature (30°C) PMID:11352936
- NUP60 (FG-nucleoporin NUP60): null, classical genetics PMID:11425876
- PUF6 (Puf6p): null, classical genetics, reduced temperature (20°C), large ribosomal subunits accumulate in the nucleus PMID:19806183
- REA1 (AAA family ATPase midasin): conditional, classical genetics, elevated temperature (37°C), accumulation of Rpl25p in the nucleus and nuclear periphery, indicative of a defective in nuclear ex PMID:15528184; repressible, classical genetics, accumulation of Rpl25p in the nucleus and nuclear periphery, indicative of a defective in nuclear ex PMID:15528184
- REI1 (Rei1p): null, classical genetics, reduced temperature (25°C), defect in export of the 60S ribosomal subunit PMID:16648468
- RET1 (DNA-directed RNA polymerase III core subunit RET1): repressible, classical genetics, large ribosomal subunits accumulate in the nucleus PMID:19806183
- RIX1 (Rix1p): conditional, classical genetics, elevated temperature (37°C), accumulation of Rpl25p in the nucleus, indicative of a defective in nuclear export of 60S ribosomal  PMID:15528184
- RNA1 (GTPase-activating protein RNA1): conditional, classical genetics, elevated temperature (37°C), weak defect PMID:11352936
- RPL15A (60S ribosomal protein eL15 RPL15A): repressible, classical genetics, large ribosomal subunits accumulate in the nucleus PMID:19806183
- RPS2 (40S ribosomal protein uS5 RPS2): repressible, classical genetics, defect in pre-40S export based on accumulation of ITS1 in the nucleoplasm PMID:31182640
- RRP17 (rRNA-processing protein RRP17): repressible, classical genetics, large ribosomal subunits accumulate in the nucleus PMID:19806183
- RSP5 (NEDD4 family E3 ubiquitin-protein ligase): conditional, classical genetics, elevated temperature (37°C), 75% of cells accumulate poly(A)+ mRNA in the nucleus; suppressed by deletion of UBP15 PMID:33226341
- SAC3 (Sac3p): null, classical genetics, accumulates poly(A)+ mRNA in the nucleus PMID:15273328
- SEM1 (proteasome regulatory particle lid subunit SEM1): null, classical genetics, moderate defect at all temperatures examined PMID:19061648
- SGD1 (Sgd1p): repressible, classical genetics, small ribosomal subunits accumulate in the nucleus PMID:19806183
- SLX9 (Slx9p): null, classical genetics, small ribosomal subunits accumulate in the nucleus PMID:19806183
- SRM1 (Ran guanyl-nucleotide exchange factor): conditional, classical genetics, elevated temperature (37°C) PMID:11352936
- SRP14 (RNA-binding signal recognition particle subunit SRP14): null, classical genetics PMID:11352936
- SRP21 (signal recognition particle subunit SRP21): null, classical genetics PMID:11352936
- SRP68 (signal recognition particle subunit SRP68): null, classical genetics PMID:11352936
- SRP72 (signal recognition particle subunit SRP72): null, classical genetics PMID:11352936
- SUS1 (Sus1p): null, classical genetics, elevated temperature (37°C) PMID:16855026
- TIF4631 (translation initiation factor eIF4G): null, classical genetics, reduced temperature (20°C), large ribosomal subunits accumulate in the nucleus PMID:19806183
- TOM1 (E3 ubiquitin-protein ligase TOM1): null, classical genetics, elevated temperature (37°C), small ribosomal subunits accumulate in the nucleus PMID:19806183
- TSR4 (small subunit rRNA maturation protein TSR4): repressible, classical genetics, defect in pre-40S export based on accumulation of ITS1 in the nucleoplasm PMID:31182640
- UIP4 (Uip4p): null, classical genetics, NLS-GFP-NES is found in both the nucleus and cytosol of mutant cells, compared to wt where >90% of c PMID:35171083
- YDR433W: repressible, classical genetics, small ribosomal subunits accumulate in the nucleus PMID:19806183
- YRB2 (Yrb2p): repressible, classical genetics, small ribosomal subunits accumulate in the nucleus PMID:19806183
